CENP-A containing nucleosome binding
Candida tropicalis MYA-3404, Gene Ontology annotations

Binding to a centromere-specific nucleosome, a form of nucleosome located only at the centromere, in which the histone H3 is replaced by the variant form CENP-A (sometimes known as CenH3).

Identifier: GO:0097030
Parent terms: is a nucleosome binding
Aspect: molecular function
Evidence codes: IEA electronic annotation

Genes annotated directly (1):
- CTRG_02136 (uncharacterized protein): enables, IEA
